Organism: Homo sapiens
Source: Harmonizome dataset GO Biological Process Annotations 2025
Set type: biological process
Association: gene-biological process associations from curated gene annotations
Measurement: association by literature curation

Genes (21):
ACE2, AGXT, ANK2, ATP2A1, ATP2A2, ATP2A3, ATP2B1, ATP2B3, ATP2B4, CORIN, FPGT-TNNI3K, GJA5, NKX2-5, PRKCA, RYR2, SLC8A1, SLC8A2, SLC8A3, TBX5, TMEM65, TRPC1

Gene set: regulation of cardiac conduction
Link: http://amigo.geneontology.org/amigo/term/GO:1903779
